modification-dependent protein catabolic process
Saccharomyces cerevisiae S288C, Gene Ontology annotations

The chemical reactions and pathways resulting in the breakdown of a protein or peptide by hydrolysis of its peptide bonds, initiated by the covalent modification of the target protein.

Identifier: GO:0019941
Synonyms: modification-dependent protein breakdown; modification-dependent protein catabolism; modification-dependent protein degradation; modification-dependent proteolysis; modification-initiated protein catabolic process; modification-initiated protein catabolism
Parent terms: is a protein catabolic process; is a modification-dependent macromolecule catabolic process
Child terms with annotated genes: ubiquitin-dependent protein catabolic process (210); oxidation-dependent protein catabolic process (1)
Aspect: biological process
Evidence codes: IBA biological aspect of ancestor; IMP mutant phenotype

Genes annotated directly (1):
- CDC5 (polo kinase CDC5): involved in, IMP (happens during meiotic prophase I; has input SWE1) PMID:41927924

Genes annotated directly: involved in, IBA (5):
- RPL40B (ubiquitin-60S ribosomal protein eL40 RPL40B fusion protein)
- RPL40A (ubiquitin-60S ribosomal protein eL40 RPL40A fusion protein)
- UBI4 (ubiquitin)
- RUB1 (NEDD8 family protein RUB1)
- RPS31 (ubiquitin-40S ribosomal protein eS31 RPS31 fusion protein)

Further genes annotated to more specific terms (211):
PRE4, PUP2, ASI2, AMN1, RPT5, RPT1, TRE1, GIM3, SSA2, PSH1, CDC20, DOA4, RMD5, SCL1, AMA1, CDC34, DMA1, CUL3, MPE1, UBX7, RAD23, APC4, PRE8, GGA2, RSP5,
UBX5, UBC4, HEL1, PFU1, PEX10, RAD16, YRB1, CUE3, MOT2, MUB1, RQC1, SNF8, SLH1, EAR1, UFO1, ELA1, VPS20, RPN10, HEL2, TRE2, VPS25, CDC26, UBX3, NPL4, HYP2,
VID28, CDC16, SEM1, RPN1, DSC2, CDC23, YUH1, VPS28, UBA1, ASI1, RPN7, ASI3, SIS1, RPN14, SNF7, HRD1, CUE5, PRE2, FES1, COS2, COS4, BUL2, UBC7, RPN6, UBC5,
SSM4, COS12, GID8, DSK2, PRE10, YDR131C, TUL1, DON1, RPN9, UBP14, STP22, RPT4, CDH1, RPT3, DSC3, UFD4, ATS1, RQT4, PEX12, HUL5, VID30, ELC1, CDC27, GID11, APC5,
DID4, PRE5, PRE1, UFD2, FYV10, HSE1, RQC2, ROQ1, UBP2, SSE2, UBC8, APC1, RPN2, SSA1, COS6, PRE6, SSH4, MDM30, SMY2, SSE1, DMA2, SWM1, CDC31, UBX2, HRT1,
RPN8, CUZ1, ITT1, SHP1, RPN3, PUP1, DEF1, UBX6, BRO1, STS1, VPS24, UBR2, RTT101, UBC1, BUL1, YBR062C, RKR1, VPS27, APC9, NMA111, VMS1, CDC4, COS1, SKP1, SRN2,
DAS1, MAG2, UBP6, VPS4, UBC11, CDC48, DDI1, RPN13, TOM1, MSP1, RAD6, MVB12, RPT6, UMP1, IPA1, RAD7, RAD28, DIA2, YDJ1, HRT3, ATE1, PRE7, MET30, BSD2, COS8,
SLX5, CDC53, UCC1, GID7, VID24, GID10, GGA1, RAD4, DOC1, GPB1, RPN5, APC2, RPN12, MND2, PUP3, SAF1, SAN1, COS7, UFD1, DOA1, UBR1, PRE3, APC11, MFB1, LUG1,
RPN11, GRR1, COS3, COS5, VPS36, ASC1, COS10, PRE9, PIM1, RPT2, COS9
